Organism: Gallus gallus
Source: Gene Ontology annotations
Aspect: cellular component
Evidence codes: IBA biological aspect of ancestor

Genes annotated directly (1):
- ITGA6: part of, IBA

GO term: integrin alpha6-beta4 complex
An integrin complex that comprises one alpha6 subunit and one beta4 subunit.
Identifier: GO:0034676
Synonyms: alpha6-beta4 integrin complex
Parent terms: is a integrin complex
